A-t rich interaction domain transcription factors (ARID-TF)
Drosophila melanogaster, FlyBase gene groups

Identifier: FBgg0000758
Parent terms: subgroup of Helix-turn-helix transcription factors (HTH); subgroup of A-t rich interaction domain proteins (ARID)

Members (1):
- retn (retained)
